# nrsf

Organism: Homo sapiens
Source: Harmonizome dataset GeneRIF Biological Term Annotations
Set type: biological term
Association: gene-biological term associations from literature-supported statements describing functions of genes
Measurement: association by literature curation

Genes (9):
CARTPT CREB1 NRP1 OPRM1 REST SCTR SEMA3A SP1 TAC3
